GO term: trehalose catabolic process
Species: Aspergillus nidulans FGSC A4
Database: Gene Ontology annotations
Description: The chemical reactions and pathways resulting in the breakdown of trehalose, a disaccharide that consists of two molecules of glucose and is isomeric with sucrose.
Identifier: GO:0005993
Synonyms: mycose catabolic process; mycose catabolism; mykose catabolic process; mykose catabolism; trehalose breakdown; trehalose catabolism
Parent terms: is a trehalose metabolic process; is a disaccharide catabolic process
Aspect: biological process
Evidence codes: IBA biological aspect of ancestor; IEA electronic annotation; IMP mutant phenotype

Genes annotated directly (3):
- treA (acid trehalase treA): involved in, IBA | acts upstream of or within, IMP PMID:9140977
- ganB: acts upstream of or within, IMP PMID:15944355
- treB: involved in, IMP PMID:10320571; IBA; IEA
